Organism: Homo sapiens
Source: ChEA3 tissue library, pancreas
Content: genes co-expressed with the factor in samples of this tissue

Co-expressed genes (300):
PLPPR1, GCNT1, LRCH2, SIM1, PROX1, RAB3B, DPP10, KCNT2, SALL2, F7, SRSF12, RFX3, SEZ6L, TDRP, FAM184A, GYG2, CDH10, MAPK4, RP11-382A20.3, DCX, PTPRT, ELAPOR2, ZNF516, CAMK2D, PTPRD,
KIF19, DACH1, FOXA2, DSP, KIAA1958, ZNF711, EFNB3, SMAD5, PCDHB5, GTF2IP1, NDNF, DCC, GCH1, ST6GALNAC5, MARCKS, AGPAT4, CDO1, MSI1, NCAM1, SESN3, RALGPS1, SALL1, CTNND2, TSPYL3, MYEF2,
MAGED1, TP53INP1, KCNH6, IGSF1, ZNF253, GPR50, MAML3, A1CF, PRKAB2, SERPINF2, APPL2, KARS1P2, GREB1, BTBD3, RCOR2, PLXNC1, DDC, PCDHA10, FGF14, TENM3, CHST9, INPP5F, CDH12, ZMYM2, FNBP1L,
CBX5, HACD3, GNAI1, MCOLN3, LHFPL1, SPTSSB, PABPC5, SOX11, CRABP1, N4BP2, PDE6B, INSM1, TMSB15B, PRXL2A, DENND2A, XKR7, LINGO2, IGSF10, NREP, GRIA3, PCDHB18P, POU3F4, TTC3, MAGED4B, NLGN4X,
ZNF204P, LRIG3, ARMH4, PCDHA3, ST8SIA3, DLL1, WNK3, CDKN1C, ACVR2B, SOX1, GALNT13, PLD3, BACE1, CERS4, TNKS, RCAN3, CSRNP3, SOX5, ZNF606, PCDHGB4, CAMK2N1, USP9X, DPP4, TBL1X, CLCN5,
GSTA4, SLITRK2, TUBB2B, FAM174B, PLAG1, DNALI1, PTCHD3P3, VWA5B2, ZDBF2, PDE3B, IGDCC3, CFAP91, PCDHA8, MEIS3, IREB2, PCDHB15, VTN, MAGEL2, SCRT2, FAM181B, ARX, SP8, LRRTM1, AMOT, PDK3,
NLGN1, GTF2IP4, SAMD5, GNAO1, ACSS3, GPRIN3, LIN7A, TF, ELL2, PHTF1, ADGRV1, PNMA3, CD164, APOA1, FREM2, ST3GAL6, RPRM, SESN1, IRF2BP2, ABI2, NEO1, ARFGEF3, KCTD12, DNMT3A, ZNF618,
KIF5C, SCN3B, TOX3, FAM171A2, CACNA2D1, BTG2, ROBO1, TENM1, MYT1, SERPINA11, GPC2, NIPSNAP1, PLCL1, GFRA1, TLCD4, NPAS3, MAPK10, PNMA8A, DUSP15, HIC2, PIAS1, CERKL, IRX2, ATXN7L3B, ZNF608,
NEUROG3, IGFBPL1, HEPACAM2, ZKSCAN1, NACAD, MMP26, PHF21B, REEP1, NEUROD1, RPS6KA3, CECR2, RAPGEF4, MYO3A, ANGPT2, FZD3, ESRRG, MED28, SLC6A4, PTPN13, CCDC162P, PGM5P4, TP53BP1, CD200, GRIK5, ARNT2,
CCDC8, SCN3A, CLIP3, PCDHB12, FTCD, MSI2, RUNX1T1, CNTN3, ADGRG2, KDM6A, ST18, RIMBP2, VWCE, ZIK1, ZKSCAN7, SHROOM2, MOB1B, MCC, ALPK3, SLC4A8, PDE9A, ARID3A, VSTM2A, KLHL13, JPH3,
SPOCK3, RAP1GAP2, FGF12, PDZRN3, FIGNL2, MEIS1, LRRC4, SSTR2, SLC8A2, KIAA0232, HPN, TNP1, CCKBR, C1orf210, MAGED2, F2, GTF2I, CELSR2, ETV1, ELOVL4, NRXN1, DPP6, CRELD1, TMEM121B, DNAI1,
SLC25A53, BSN, SPATA7, ISL1, FRS2, TMEM164, BAALC, ISX, CACNA2D2, ELAVL2, MGAM, TRPC4, ZKSCAN2, TUBA1A, PCDHA5, AQP4, C5, MARCHF6, PBX3, ZNF677, NEUROD4, RIMS2, TMEFF1, NPY5R, PDZK1

Transcription factor: CXXC4 (CXXC finger protein 4)
